piribedil
Homo sapiens, DSigDB

Evidence: ChEMBL activity

Targets (4):
- CYP1A2 (cytochrome P450 family 1 subfamily A member 2): AC50 3162.28 nM; AC50 6309.57 nM; AC50 1995.26 nM
- CYP2C19 (cytochrome P450 family 2 subfamily C member 19): Potency 631.0 nM; AC50 1995.26 nM; AC50 630.96 nM; Potency 1995.3 nM
- CYP2D6 (cytochrome P450 family 2 subfamily D member 6 (gene/pseudogene)): AC50 199.53 nM; AC50 1000.0 nM; Potency 1000.0 nM; Potency 199.5 nM
- CYP3A4 (cytochrome P450 family 3 subfamily A member 4): AC50 3162.28 nM; AC50 10000.0 nM; Potency 3162.3 nM; Potency 10000.0 nM
